PYCARD (Homo sapiens): relations recorded in curated interaction databases

PYCARD interacts with AGPAT1 (BioGRID) [PMID 33961781]; AIM2 (IntAct/DIP/BioGRID) [PMID 19158675, 19158676, 22286270, 24237704, 24630722, 26121674]; ANAPC10 (BioGRID) [PMID 34407203]; ARIH2 (BioGRID) [PMID 29021376]; ARMC2 (IntAct/BioGRID) [PMID 24407287]; BAX (BIND/IntAct) [PMID 14730312]; BCL10 (IntAct) [PMID 22267217]; BCL2 (IntAct) [PMID 17418785]; BCL2L1 (IntAct) [PMID 17418785]; BECN1 (IntAct/BioGRID) [PMID 22286270]; BIRC5 (IntAct/BioGRID) [PMID 28514442, 33961781]; BMPR2 (IntAct/BioGRID) [PMID 24407287]; BRCA1 (BioGRID) [PMID 26121674]; C18orf21 (BioGRID) [PMID 33961781]; CARD9 (IntAct) [PMID 22267217]; CASP1 (IntAct/BioGRID/HPRD) [PMID 11967258, 12191486, 24630722, 25605870, 26121674, 31421660 and 2 more]; CASP5 (HPRD) [PMID 12191486]; CASP8 (IntAct/BioGRID/HPRD) [PMID 12646168, 22267217, 30182366, 34825365]; CCL21 (BioGRID) [PMID 33961781]; CCR1 (BioGRID) [PMID 33961781]; CD40LG (BIND) [PMID 14730312]; CDK15 (IntAct/BioGRID) [PMID 28514442, 33961781]; CEP131 (IntAct/BioGRID) [PMID 24407287]; CHUK (IntAct/BioGRID) [PMID 12486103]; CUL2 (IntAct/BioGRID) [PMID 28514442, 33961781].
PYCARD interacts with DNAJC28 (IntAct/BioGRID) [PMID 24407287]; DRC7 (IntAct/BioGRID) [PMID 24407287]; ERC1 (BioGRID) [PMID 35831314]; ERVK-19 (IntAct) [PMID 24407287]; ESR2 (BioGRID) [PMID 36223738]; EXOC5 (IntAct/BioGRID) [PMID 25416956]; FAM184A (IntAct/BioGRID) [PMID 24407287]; FCF1 (IntAct/BioGRID) [PMID 28514442, 33961781]; FSTL5 (IntAct/BioGRID) [PMID 24407287]; GOT1 (BioGRID) [PMID 33961781]; HIF1A (BioGRID) [PMID 32883954]; IFI16 (BioGRID) [PMID 26121674, 27764250]; IFIT5 (BioGRID) [PMID 35831314]; IKBKB (IntAct/BioGRID) [PMID 12486103]; IKBKG (IntAct) [PMID 12486103]; IL6ST (IntAct/BioGRID) [PMID 24407287]; INPP4B (IntAct/BioGRID) [PMID 24407287]; KLK10 (BioGRID) [PMID 33961781]; LAMP1 (IntAct) [PMID 22286270]; LEMD3 (IntAct/BioGRID) [PMID 24407287]; LIG3 (IntAct/BioGRID) [PMID 24407287]; MALT1 (IntAct) [PMID 22267217]; MAP1LC3A (BioGRID) [PMID 36223738]; MAP3K7 (BioGRID) [PMID 35831314]; MARK4 (BioGRID) [PMID 28656979].
PYCARD interacts with MAX (BIND) [PMID 12808131]; MCM4 (IntAct/BioGRID) [PMID 24407287]; MEFV (IntAct/BioGRID/HPRD) [PMID 11498534, 12054656, 17964261, 25006247]; MYC (BIND) [PMID 12808131]; MYO1C (IntAct/BioGRID) [PMID 24407287]; NAA15 (IntAct/BioGRID) [PMID 24407287]; NDUFA13 (BioGRID) [PMID 33961781]; NFATC2IP (BioGRID) [PMID 33961781]; NLRC3 (IntAct) [PMID 25277106]; NLRC4 (IntAct/BioGRID/HPRD) [PMID 11374873, 12646168]; NLRP1 (IntAct/HPRD) [PMID 12191486, 17418785]; NLRP12 (HPRD) [PMID 12019269]; NLRP2 (BioGRID) [PMID 15456791]; NLRP3 (BIND/IntAct/DIP/BioGRID/HPRD) [PMID 11786556, 15020601, 19158675, 24630722, 28229991, 30182366 and 9 more]; NLRP6 (BioGRID) [PMID 36223738]; NUP107 (IntAct/BioGRID) [PMID 24407287]; OR2A4 (BioGRID) [PMID 33961781]; PAK1 (IntAct/BioGRID) [PMID 25402006]; PELI1 (BioGRID) [PMID 34706239]; PIGP (IntAct/BioGRID) [PMID 28514442, 33961781]; PIGT (BioGRID) [PMID 33961781]; PML (IntAct/BioGRID) [PMID 24407287]; POP1 (HPRD) [PMID 17178784]; PPP2R2B (BioGRID) [PMID 33961781]; PRKAR1A (IntAct/BioGRID/HPRD) [PMID 16189514, 31515488].
PYCARD interacts with PSTPIP1 (IntAct/BioGRID) [PMID 24407287]; PYDC1 (IntAct) [PMID 17178784]; PYDC2 (IntAct/HPRD) [PMID 17178784, 17339483]; RALB (IntAct/BioGRID) [PMID 22286270]; RIGI (DIP) [PMID 19915568]; RIPK1 (IntAct/BioGRID) [PMID 25402006]; SQSTM1 (IntAct/BioGRID) [PMID 22286270, 32003754, 36223738]; SRF (HPRD) [PMID 10847592]; SSBP2 (BioGRID) [PMID 33961781]; SSUH2 (BioGRID) [PMID 33961781]; STX17 (BioGRID) [PMID 33961781]; SYK (IntAct) [PMID 25605870]; TMPRSS15 (IntAct/BioGRID) [PMID 24407287]; TPM4 (IntAct/BioGRID) [PMID 24407287]; TRAF3 (BioGRID) [PMID 34745083]; TRAF6 (BioGRID) [PMID 31034780]; TRIM28 (BioGRID) [PMID 34373456]; TSHZ2 (IntAct/BioGRID) [PMID 24407287]; USP3 (BioGRID) [PMID 36050480]; USP50 (BioGRID) [PMID 28094437]; ZFP91 (BioGRID) [PMID 30182366, 34825365]; ZYG11B (IntAct/BioGRID) [PMID 28514442, 33961781].
PYCARD is in a complex with AIM2 (IntAct) [PMID 14681455, 19158676, 20303873, 24630722, 26121197, 28314590 and 2 more]; CARD8 (CORUM) [PMID 15030775]; CASP1 (IntAct/CORUM) [PMID 10567338, 12191486, 14681455, 15030775, 16037825, 17349957 and 22 more]; CASP5 (CORUM) [PMID 12191486]; MEFV (IntAct) [PMID 14681455, 16037825, 27911804, 29148036, 29196474, 29718184]; NAIP (IntAct) [PMID 14681455, 19237518, 20303873, 25879286, 26121197, 29196474 and 2 more]; NLRC4 (IntAct) [PMID 14681455, 19237518, 20303873, 25879286, 26121197, 29196474 and 2 more]; NLRP1 (IntAct/CORUM) [PMID 12191486, 14681455, 17349957, 20007570, 20303873, 25879281 and 1 more]; NLRP2 (CORUM) [PMID 15030775]; NLRP3 (IntAct/CORUM) [PMID 10567338, 14681455, 15030775, 20007570, 20303873, 22258606 and 7 more].